Organism: Xenopus tropicalis
Source: Gene Ontology annotations
Aspect: molecular function
Evidence codes: IBA biological aspect of ancestor; IEA electronic annotation

Genes annotated directly (1):
- treh (trehalase): enables, IEA; IBA

GO term: alpha,alpha-trehalase activity
Catalysis of the reaction: alpha,alpha-trehalose + H2O = 2 D-glucose.
Identifier: GO:0004555
Parent terms: is a trehalase activity
